GET complex
Rattus norvegicus, Gene Ontology annotations

An endoplasmic reticulum protein-containing complex that is conserved in eukaryotics and that mediates the insertion of tail-anchored proteins into the ER membrane. In yeast, includes Get1p, Get2p and Get3p proteins.

Identifier: GO:0043529
Parent terms: is a endoplasmic reticulum protein-containing complex
Aspect: cellular component
Evidence codes: IBA biological aspect of ancestor; IEA electronic annotation; IPI physical interaction; ISO sequence orthology

Genes annotated directly (3):
- Camlg (calcium modulating ligand): part of, IPI with Get3, Get1 PMID:23041287; IBA; ISO
- Get1 (guided entry of tail-anchored proteins factor 1): part of, IPI with Camlg, Get1 PMID:23041287; IBA; ISO
- Get3 (guided entry of tail-anchored proteins factor 3, ATPase): part of, IPI with Camlg, Get1 PMID:23041287; IBA; IEA; ISO
